Organism: Homo sapiens
Source: ChEA3 tissue library, breast
Content: genes co-expressed with the factor in samples of this tissue

Co-expressed genes (300):
IL23R FBXO42 SLC12A6 PLCXD2 UBXN7 AC011742.3 RP1-228P16.1 RP11-290L1.4 AC019084.7 POLR3KP1 TRA2A RP11-812I20.2 OR9H1 ZNF805 RBPMS2P1 OR7E33P SPAAR IFNA1 RP11-950K24.2 NSUN3 AL358852.1 RP11-802O23.4 PITPNA MGAT4EP FNDC7
AC012314.19 ZNF878 TIMM8BP1 CTC-559E9.9 RP4-612C19.1 TNKS2 RP11-365F18.6 RP11-79M21.3 CTD-2083E4.5 RP3-391O22.3 ACRV1 HMGN1P10 RP11-402G3.5 NRBF2P5 MFSD8 PPM1M ZNF143 ZNF85 PRORSD1P RP11-326C3.16 RP5-1061H20.3 RP11-705C15.2 RP11-51L5.5 TMPRSS12 RP4-800G7.3
AK4P4 FTLP6 XKR6 CFAP54 STARD8 HINFP RORA CTD-2552B11.3 IL15RA AOAH AGRP GTPBP8 CTD-2528L19.3 DDX43P2 FOXO3B RP11-506B6.7 RP11-325E14.5 DEF8 RP11-586D19.1 DYDC1 EMC4 JAML TNFRSF9 PLXDC1 AP000654.5
GNLY CH17-60O17.7 CYSLTR1 RPS3AP12 RAB42 CCR6 RP11-346C16.4 CRIPTO ZNF549 MSS51 KCNK7 DNAJB9 DTHD1 TAF1L FAM89A ZNF684 TRIM60P16 KRT17P5 RP11-362F19.2 TUBGCP4 RP11-432B6.3 HELQ RP11-296L22.7 ZNF615 MTRF1LP1
SLC26A8 ABC7-42404400C24.1 CLNK RCL1 RP4-633I8.3 ZNF329 RP11-567O18.1 PHKG2 ENPP7P8 ADAM3A RP11-113D6.10 ZNF28 USPL1 GOSR1 PIGBOS1 GIPR TRBV19 AC016831.3 ERMN RP11-201O14.1 RP11-597D13.7 ZNF468 ABCG5 MRLN RP11-1221G12.2
ATP8B3 SLC33A1 CYP2F1 ZNF230 LHX8 CD8A RP11-383F6.1 RP1-130L23.1 RP11-159F24.2 AC004158.1 DUXAP7 ZNF432 FZD3 KRT42P SLAMF9 FRRS1L XXBAC-BPG248L24.12 TERB2 ZNF583 AC025335.1 ZNF800 OTUD6A FYN PTPN4 UNC13C
CACNG6 CCDC27 FBXO11 FOXL2NB SCIMP GVQW1 CERS5 IAPP B9D2 ZNF419 CROCCP3 TRIM52 AP005901.1 NDUFB4P11 IGLON5 ZNF544 CTD-2022H16.3 ZNF843 MDS2 DIRAS2 PAPOLG RP11-291L19.1 CCNYL1 CLCN2 ZNF835
ZNF776 HMGB1P39 RP1-7G5.5 DBIL5P2 TBC1D26 TPMT IZUMO2 NLRP1 RP11-77K12.7 RP11-15J10.8 CTD-2666L21.2 AMPD3 SPMIP8 FOSB RP11-277P12.6 AC007881.4 AC067940.1 HNRNPCP4 ZNF716 TP53BP1 IMMP1L NLRP12 BRDT GNL3L RP11-310N16.1
RP4-612B18.1 ZFP37 GRK7 LY6G5B OTUD3 RP5-862P8.3 CTD-2006C1.13 LRTOMT TMEM161B AC109829.2 AC016712.1 ZNF234 RP11-1348G14.1 NKAIN3 HAP1 ZNF772 ARID5B C10orf53 AC016772.4 MPPE1P1 ZNF726 CYP17A1 RFTN2 CCDC142 CFAP68
PDE4C RP11-548K12.2 CEP76 ZNF844 LOC102723475 ZNF587 ZNF554 ZNF616 KDELR1 ZNF543 AICDA EPOP ZNF563 HPS4 AKAP5 DMRTC2 ZSCAN12 SAAL1 CR1 RSKR ZNF566 MYL10 CARINH ST18 CUL1P1
DDA1 ZNF567 EIF2A AC111200.2 TAC4 GGCX TMEM87A KB-1980E6.2 CCDC38 AS3MT LAX1 ANKRD60 PRDM11 C6orf163 THAP9 AC019109.1 ZNF620 HSPE1P10 FTLP10 SLC60A2 ATXN2 ZNF257 TMEM191C RP11-117N2.2 INTS4P1
RP13-198D9.4 KCNK10 AC156455.2 SLC16A12 ZNF225 ZNF773 ARHGAP42P5 RP11-95M15.2 TCF23 RP11-124D2.7 SLC25A34 AC074019.2 KIAA1210 SLC7A9 ZNF136 NPC1 ZBTB8B VNN3P RGPD8 AC017081.1 AC017081.3 EGFL8 IZUMO1 NFYC SPRYD4

Transcription factor: ZNF550 (zinc finger protein 550)
